decreased cell mass
Mus musculus, Mouse Genome Informatics, Mammalian Phenotype annotations of single-gene genotypes

reduction in the total physical bulk or volume of a cell compared to the normal state

Identifier: MP:0003904
Synonyms: reduced cell mass
Parent terms: is a abnormal cell mass

Genes whose perturbation gives this phenotype (1):
- Rb1cc1 (RB1-inducible coiled-coil 1): Rb1cc1<tm1.2Guan>/Rb1cc1<tm1.2Guan> PMID:17015619
